# proton transmembrane transport

Organism: Macaca mulatta
Source: Gene Ontology annotations
Aspect: biological process
Evidence codes: IBA biological aspect of ancestor; IEA electronic annotation

The directed movement of a proton across a membrane.

Genes annotated directly (5):
- ATP6V0E1 (ATPase H+ transporting V0 subunit e1): involved in, IEA; IBA
- SLC36A2 (solute carrier family 36 member 2): involved in, IBA
- ATP6V1E1 (ATPase H+ transporting V1 subunit E1): involved in, IEA; IBA
- SLC36A1 (solute carrier family 36 member 1): involved in, IBA
- SLC36A3 (solute carrier family 36 member 3): involved in, IBA

Genes annotated directly: involved in, IBA; IEA (14):
- ATP6V0A2 (ATPase H+ transporting V0 subunit a2)
- ATP6V0A4 (ATPase H+ transporting V0 subunit a4)
- ATP6V1A (ATPase H+ transporting V1 subunit A)
- ATP6V1B1 (ATPase H+ transporting V1 subunit B1)
- ATP6V1B2 (ATPase H+ transporting V1 subunit B2)
- ATP6V1E2 (ATPase H+ transporting V1 subunit E2)
- F7E5P0
- HVCN1 (hydrogen voltage gated channel 1)
- LOC114669790
- LOC712644
- OTOP1 (otopetrin 1)
- OTOP2 (otopetrin 2)
- OTOP3 (otopetrin 3)
- TCIRG1 (T cell immune regulator 1, ATPase H+ transporting V0 subunit a3)

Genes annotated directly: involved in, IEA (102):
UCP1, ATP6, F6ZYK2, CLCN7, MT-CO2, SLC9A1, A0A5F8A9R9, ATP5ME, CYTB, SLC11A1, ND4L, UCP2, ATP5PB, ATP6V1F, NDUFV2, SLC9A4, CLCN3, A0A1D5QMD2, SLC9A3, ATP6V1H, SLC4A11, ATP5PF, A0A5K1VQ37, SLC9A2, ND1,
A0A5F7ZY77, ND2, A0A5F7Z7D4, SLC9B1, ATP6V1G2, LOC707476, SLC9C1, TMEM175, ATP5F1B, NDUFS2, ATP6V0C, A0A5F8A9X5, ATP5F1A, SLC15A1, SLC9A8, ATP5MC3, ND3, ATP6V0E2, NDUFS3, NNT, UQCRFS1, ATP5MC1, ATP6V0B, NDUFV1, ATP6V0D1,
ATP6V1C1, NOX5, NDUFS8, LOC706691, COX1, COX2, UCP3, ATP6V1G3, ATP6V0D2, A0A5F8AG34, ATP12A, ATP5MC2, ND6, SLC18A2, A0A5F7ZJD3, ATP4A, LOC114677611, F7ALL9, ATP8, SLC9A6, ATP5MG, ATP6V1D, ATP6V1G1, LOC700087, SLC9D1,
SLC18B1, SLC15A2, SLC7A11, LETM1, SLC9A7, LOC705178, COX3, ATP6V0A1, SLC9C2, ATP5PD, SLC9A9, DPH2, A0A5F8AJS7, NDUFS7, SLC18A3, LOC721639, CYC1, SLC18A1, ATP6V1C2, H9H4D5, A0A5F7ZMJ4, SLC9A5, SLC46A1, LOC107000847, SLC9B2,
LOC699117, NDUFS1

Further genes annotated to more specific terms (4):
ATP6AP1, ATP6AP2, ND5, ND4

Identifier: GO:1902600
Synonyms: hydrogen ion transmembrane transport; hydrogen transmembrane transport
Parent terms: is a monoatomic cation transmembrane transport
Child terms with annotated genes: energy coupled proton transmembrane transport, against electrochemical gradient (3); synaptic vesicle lumen acidification (13)
